# maintenance of DNA repeat elements (GO:0043570)

Organism: Mus musculus
Source: miEAA, GO Annotations indirect mature

microRNAs (10):
- mmu-miR-124-3p
- mmu-miR-155-5p
- mmu-miR-17-5p
- mmu-miR-210-3p
- mmu-miR-344d-3p
- mmu-miR-344e-3p
- mmu-miR-362-5p
- mmu-miR-410-3p
- mmu-miR-466f-3p
- mmu-miR-703
